Organism: Mus musculus
Source: miEAA, GO Annotations indirect mature

microRNAs (2):
- mmu-miR-190a-5p
- mmu-miR-541-5p

microRNA set: calcium activated phosphatidylcholine scrambling (GO:0061590)
